Organism: Mus musculus
Source: DoRothEA, low-confidence levels D and E
Confidence scale: A (highest, curated) to E (lowest, predicted from motifs or co-expression)

Confidence E, positive mode of regulation (84):
Ubap1 6820408C15Rik Scamp5 Cox4i2 Clec3b Katnal2 Ddx21 Abhd1 Asb9 Dennd6b Dipk1b Ark2c Klhl35 Ccdc9b Sptbn4 Tnfsf12 Lrmda Ankrd29 Accs Twf2 Ybx2 Zbtb14 Rnft2 Unc80 Spag8
Cyp11a1 Nudt14 Klhdc9 Aig1 Pdgfb Dock3 Arhgap33 Pyroxd2 Rasgef1c Phf7 4933405L10Rik Mdh1 Bdnf Fkbp9 Idnk Cyb5d2 H2-DMb2 Tnn Epb41l1 Smim10l2a Spag17 Bcan Ephx2 Fbp2 Tpgs2
Clec2l Bphl Pla2g6 4931414P19Rik Slc25a45 Cbx2 H2-DMb1 Bpgm Syp Coq10a Natd1 Cacna1b Tk2 Rgn Ggact 6430571L13Rik Ace Cimip2a Acox2 Pkd1l1 Ap3b2 Chadl Tubb4b Mycbpap Aldh5a1
Tktl1 Myo15a Abca2 Uba7 Prss50 Plekhg4 Gstk1 Pah Traip

Transcription factor: Zfp541 (zinc finger protein 541)
